Organism: Macaca mulatta
Source: Gene Ontology annotations
Aspect: molecular function
Evidence codes: IBA biological aspect of ancestor; IEA electronic annotation

Genes annotated directly (2):
- SCARB2: enables, IEA; IBA
- CXCL16 (C-X-C motif chemokine ligand 16): enables, IEA; IBA

Genes annotated directly: enables, IEA (10):
- ENPP1 (ectonucleotide pyrophosphatase/phosphodiesterase 1)
- STAB1 (stabilin 1)
- COLEC12 (collectin subfamily member 12)
- STAB2 (stabilin 2)
- MEGF11 (multiple EGF like domains 11)
- ACKR3
- ACKR4
- ENPP2 (ectonucleotide pyrophosphatase/phosphodiesterase 2)
- ENDOU (endonuclease, poly(U) specific)
- PRG4 (proteoglycan 4)

Genes annotated directly: enables, IBA; IEA (6):
MSR1 SCARF1 SCARF2 SSC5D CD36 MEGF10

Genes annotated directly: enables, IBA (8):
CD163L1 MARCO SSC4D CD163 SCARB1 SCARA5 CD6 MEGF6

GO term: scavenger receptor activity
Combining with any modified low-density lipoprotein (LDL) or other polyanionic ligand and delivering the ligand into the cell via endocytosis. Ligands include acetylated and oxidized LDL, Gram-positive and Gram-negative bacteria, apoptotic cells, amyloid-beta fibrils, and advanced glycation end products (AGEs).
Identifier: GO:0005044
Parent terms: is a cargo receptor activity
